Organism: Mus musculus
Source: Alliance of Genome Resources disease annotations
Evidence codes: IEA electronic annotation; TAS traceable author statement

Associated genes (2):
- Sost (sclerostin): implicated, TAS (Sost<tm1(KOMP)Vlcg>) PMID:22886088 | implicated via orthology, IEA based on SOST (Hsa)
- Rr20: implicated, TAS (Rr20<tm1.1Vlcg>) PMID:22886088

Disease: SOST-related sclerosing bone dysplasia
A hyperostosis that has material basis in a mutation in the SOST gene which results in overgrowth of endosteal bone producing dense and wide bones throughout the body especially located in skull.
Identifier: DOID:0080036
Synonyms: endosteal hyperostosis, autosomal recessive; hyperostosis corticalis generalisata; hyperphosphatasemia tarda; van Buchem disease; VBCH
Parent terms: is a autosomal recessive disease; is a hyperostosis
Child terms with annotated genes: sclerosteosis 1 (1)
